Organism: Homo sapiens
Source: miEAA, GO Annotations indirect mature

microRNAs (42):
- hsa-miR-1180-5p
- hsa-miR-1225-3p
- hsa-miR-1237-3p
- hsa-miR-1245a
- hsa-miR-1248
- hsa-miR-1288-3p
- hsa-miR-146b-3p
- hsa-miR-19b-3p
- hsa-miR-3169
- hsa-miR-3182
- hsa-miR-3187-3p
- hsa-miR-3190-5p
- hsa-miR-339-5p
- hsa-miR-423-3p
- hsa-miR-4421
- hsa-miR-4433b-5p
- hsa-miR-4529-5p
- hsa-miR-4632-3p
- hsa-miR-4667-3p
- hsa-miR-4707-3p
- hsa-miR-4725-5p
- hsa-miR-4743-3p
- hsa-miR-5092
- hsa-miR-5580-5p
- hsa-miR-5699-3p
- hsa-miR-593-3p
- hsa-miR-640
- hsa-miR-6513-3p
- hsa-miR-6779-3p
- hsa-miR-6790-3p
- hsa-miR-6808-3p
- hsa-miR-6818-3p
- hsa-miR-6821-3p
- hsa-miR-6845-3p
- hsa-miR-6868-3p
- hsa-miR-6888-3p
- hsa-miR-6895-3p
- hsa-miR-7108-3p
- hsa-miR-7114-3p
- hsa-miR-7973
- hsa-miR-8079
- hsa-miR-92a-3p

microRNA set: KICSTOR complex (GO:0140007)
